Organism: Mus musculus
Source: Gene Ontology annotations
Aspect: biological process
Evidence codes: IBA biological aspect of ancestor; IDA direct assay; IEA electronic annotation; ISO sequence orthology; ISS sequence or structural similarity

Genes annotated directly (5):
- Tfb1m: involved in, IBA
- Mterf1b: acts upstream of or within, IDA PMID:23562081
- Polrmt (polymerase (RNA) mitochondrial (DNA directed)): involved in, IEA; ISO
- Tfam: involved in, ISS; IBA; IEA; ISO
- Tfb2m: involved in, ISS; IBA; IEA; ISO

GO term: transcription initiation at mitochondrial promoter
A transcription initiation process that takes place at a promoter on the mitochondrial chromosome.
Identifier: GO:0006391
Synonyms: transcription initiation from mitochondrial promoter
Parent terms: is a mitochondrial RNA metabolic process; is a DNA-templated transcription initiation; part of mitochondrial transcription
